Organism: Homo sapiens
Source: miEAA, GO Annotations indirect mature

microRNAs (31):
- hsa-miR-608
- hsa-miR-342-5p
- hsa-miR-4701-3p
- hsa-miR-6769b-5p
- hsa-miR-6747-5p
- hsa-miR-4664-5p
- hsa-miR-4780
- hsa-miR-623
- hsa-miR-4666b
- hsa-miR-663b
- hsa-miR-3677-5p
- hsa-miR-1262
- hsa-miR-34a-5p
- hsa-miR-4433b-3p
- hsa-miR-5011-3p
- hsa-miR-6841-3p
- hsa-miR-6819-5p
- hsa-miR-6812-5p
- hsa-miR-6766-5p
- hsa-miR-6756-5p
- hsa-miR-6769a-5p
- hsa-miR-6748-5p
- hsa-miR-4651
- hsa-miR-6736-5p
- hsa-miR-6890-5p
- hsa-miR-1226-3p
- hsa-miR-4709-3p
- hsa-miR-6737-5p
- hsa-miR-6780b-3p
- hsa-miR-24-3p
- hsa-miR-26b-5p

microRNA set: C21-steroid hormone biosynthetic process (GO:0006700)
